autosomal recessive limb-girdle muscular dystrophy type 2Y
Rattus norvegicus, Alliance of Genome Resources disease annotations

An autosomal recessive limb-girdle muscular dystrophy that has material basis in homozygous mutation in the TOR1AIP1 gene on chromosome 1q24.

Identifier: DOID:0110289
Synonyms: autosomal recessive muscular dystrophy due to LAP1B deficiency; autosomal recessive muscular dystrophy due to Torsin-1A-interacting protein 1 deficiency; autosomal recessive myopathy with rigid spine and distal joint contractures; LGMD2Y; limb-girdle muscular dystrophy type 2Y; MRRSDC
Parent terms: is a autosomal recessive limb-girdle muscular dystrophy
Evidence codes: IEA electronic annotation

Associated genes (1):
- Tor1aip1 (torsin 1A interacting protein 1): implicated via orthology, IEA based on TOR1AIP1 (Hsa)
